SYNPR (Homo sapiens): relations recorded in MSigDB transcription factor motif sets

SYNPR has its expression controlled by HOXA9; LEF1; MAF; MEIS1; NFE2L1; PITX2; POU2F1; POU3F2; POU6F1; TAL1; TCF3; TCF4.